up miRNA in VS
Homo sapiens, Enrichr library Enrichr Users Contributed Lists 2020

Set type: gene lists contributed by users
Resource: https://maayanlab.cloud/Enrichr

Genes (788):
TTC39C, OR2A7, SLC5A5, DDX19A, IGF2R, SLC7A5, GPR156, ATAT1, GSR, SLC27A1, PPP1R12B, TFAP4, MAPKAPK5, CHST1, SLC25A1, RPL8, DSN1, PLK1, KIF6, PDZD8, BPTF, NDE1, ZDHHC8, KCTD21, ZNF317,
VEGFA, FGFR1, ZFP14, SHROOM4, TVP23C, TOGARAM2, ELF3, PRICKLE1, RGL2, ERN1, FEM1A, PIK3R2, MPHOSPH8, TXN2, AMMECR1L, ZNF791, PHGDH, SLC35F6, RNF6, MAZ, CXADR, SIGLEC14, OIT3, ZNRF3, ARPP19,
SLC22A6, PIK3C3, CDX1, RPL28, MT-ATP6, ZBTB7A, SRSF10, CERS2, PDGFRA, MAP7, GEMIN6, CERS4, NOTCH1, RAB11FIP4, ACVRL1, PLEKHA2, NPM1, INF2, COX18, SKIL, LSAMP, TFDP2, KDM5B, SYT2, MARK2,
NOCT, TMED7, TMEM184C, TRPV1, TBC1D20, ATP6V0E1, TSKU, HOOK3, GRN, TRIM67, TRIM41, TFCP2, CASTOR2, ZNF728, FAT3, ARID1A, S100B, NPEPPS, MED17, POU2F1, PITPNM2, TTC12, VCAM1, MLF2, PUM1,
NAA30, LYRM4, TMEM170A, EIF5A, PPP6R1, FBXW7, GPR155, CRKL, SACK1B, RAPGEF2, FZD4, SAMD12, ATP6V0A2, SET, TMEM54, RPUSD3, MAP1S, SSPN, TMPRSS12, SENP3, ZNF558, IGF1R, PELI1, POGK, NUDC,
MRPS14, TMEM216, PCSK9, TRIM45, ITM2C, RPF1, JOSD1, CNNM3, DHX40, RASA4, CSDC2, VMP1, ZNF780B, B4GALT1, SIAE, MTMR12, PBXIP1, RPL24, E2F1, HSPA1B, IRF1, TMEM239, SNAPC3, DDR1, HAND1,
GRK2, RETREG2, ZNF780A, CDC25B, STX16, SLC39A9, PER2, SFXN2, STK17B, SEC16A, PTBP1, SEC63, NDST1, CRY2, SBF1, FADS6, STMP1, ZFHX3, MORN4, PCDHB16, PIGR, ZNF595, SNRPC, OSCAR, MAPK7,
SETD1B, MRRF, PLEC, SLFN12, NBL1, PAPOLA, COTL1, TMED4, SUSD2, GNPTG, ELAVL1, CHRM3, TOM1, CA8, OCIAD2, TRIM6, DCPS, HMOX1, CPA4, ABCF1, NOM1, SMARCAL1, CHP1, CYP1A1, BTG2,
HSP90AB3P, PTMA, UBR1, NACC1, METTL14, PRPF8, EIF5AL1, TRIM65, TRIM72, KATNAL1, BBX, AHDC1, TTC39B, SLC27A4, PLXNB1, PCDHGB4, PPP1R15A, TRPM6, ZNF726, SLC12A7, RPL27A, MPZL3, BRD2, GNG4, SH3BP2,
RCC2, ZSWIM6, DUSP19, ZNF383, REXO2, ECE1, CYP51A1, HNRNPUL1, KDM2A, B4GALT7, SLX4, ZNF557, TVP23B, PCCB, FBXW8, RASSF2, CAPNS1, ZNF639, KCNH1, ZDHHC15, RNF44, MRNIP, SCARF1, RBM20, CKAP2L,
MTFMT, PSD4, TUBA1C, HHIPL1, KCTD12, ZNF219, MT-ND5, KAT6A, HAUS3, MECP2, CCNK, SEC24B, RTL8B, ZNF777, TIFA, NT5DC3, PIN1, NXN, CHD4, CLCN5, UBR4, WDR45B, SDR9C7, ELAVL3, ZNF286A,
RNF40, NKAP, GAPDH, SAMD5, GLG1, CRCP, B4GALNT1, F2RL2, TTL, SETD5, TLE3, IREB2, ARPIN, TCERG1, LIPC, CYP8B1, MACF1, NME2P1, NDRG2, MT-CO3, ZNF708, HMGA1, DNAJC8, KMT2D, IRGQ,
CCDC184, MTHFD2, DNAL1, PSMF1, CHCHD6, SCAMP4, ZCCHC4, DCAF8, ALDOA, DICER1, MIEF1, MICB, SFT2D2, TMEM63B, TMEM214, WHAMM, CHRM2, BBC3, SPHK1, CTNNA1, LIN54, DUSP1, PKM, MT2A, PSMB9,
TCTN2, OR2A4, CYLD, GTF2A1, BMP8B, TMEM67, SERTAD2, NGFR, PPRC1, MDFIC, WDR5B, PLEKHG5, PHF19, CTSL, CPNE5, CDC42EP4, EPGN, CENPN, TMEM33, ANKMY1, HECTD4, RTL8A, AQR, EBNA1BP2, HIPK2,
TMED7-TICAM2, ANAPC16, MC2R, COPS7B, TFAP2A, ZNF268, RPRD2, MPLKIP, MARS2, MRPL12, AKR7A2, DYNLL1, CLSPN, CD38, DOCK1, BMP8A, ZNF490, SMC4, PPIL6, EFNB1, RPAP1, ZNF732, TMEM86A, SPC24, MFRP,
XTBD1, EEF1A1P5, FGF19, ACTR1A, CCNB1, IBA57, CYP20A1, RAPGEFL1, RNF125, ANKRD52, ARSK, RASA4B, ZSCAN29, SCN1B, PDK1, CASTOR3P, IQSEC2, TAF8, TIPIN, GAN, PELP1, CRLF3, SOX12, DENND6B, ZMAT5,
HOXA6, NUP210, SNAP23, RSL1D1, NDUFB5, USP22, THEM6, CTSK, NFIX, MLEC, ADGRV1, STEAP3, ZNF121, FBLIM1, TTC9C, ERO1A, EEF2, EDF1, SPATS2, RDH10, FBXL16, ZYG11A, GDE1, LMNA, ZNF670,
TMOD2, NIF3L1, GATAD2A, TTLL12, RGS9BP, TBL2, MTPAP, PNO1, CCBE1, VSIG10, LUC7L, PAX1, WNT3, ASB16, AKR7A3, BCL10, SSBP2, GALNT11, SLC30A10, SNRPD1, SGSM2, VPS51, ZFHX4, GBA2, ELP1,
POLR2E, TVP23C-CDRT4, SRCAP, ASB6, MT1X, CANX, TRAPPC2, PNMA8B, CLU, TRIOBP, MSL2, BUB3, MYPN, GLCCI1, HMBOX1, ISG20L2, RCN2, FKBP5, LGALS3BP, NFIC, SETDB1, CTSV, EIF4EBP1, SGPP2, PSPH,
RAP2C, CD226, BTLA, ARL8A, GPI, KLHL7, SPI1, PCNP, SP1, NAT14, UGGT1, ZC3H7B, KDR, DEFB105A, ZNF718, GABRR2, PEG10, ATF7IP, CRTAP, DPY19L1, AR, SCRG1, DDX19B, ZER1, TMEM209,
SUPT16H, GNS, CCDC127, NEURL4, ATM, NDUFA7, SIGLEC5, INTS3, VPS37B, SP140, ZNF880, ZNF561, PSMA1, MICA, TG, PTPN14, OTUD5, NAP1L4, LRRC15, CCDC15, IFIT2, ZSCAN22, CRISPLD2, AP5M1, PFAS,
FAHD1, AKIRIN1, LIPH, DCAF11, THBS1, ARF1, SMARCD1, KLF2, MTA3, PLCXD1, FKBP15, SPA17, RAC1, MRPS10, SNRPD2, TYRO3, SCRIB, LPAR2, SERBP1, NEDD4L, PDE11A, PRRC2A, DHRS11, MAGI3, IFNLR1,
SESN1, ULK2, LYPLA2, ARL8B, GOSR2, ICAM1, KIAA1958, TRMO, VAMP1, MSRB1, TMEM81, SUMF2, HSP90AB1, GGCX, TSC2, MAT2A, MICOS10-NBL1, NANP, MCM10, ETV6, DCAF12, PHC3, KIF1C, ERCC1, SFXN3,
TOMM22, ACOX1, HRH4, NPY4R2, ZNF266, GRINA, DLL4, SNRNP35, PHAX, CHTF8, TRIM14, FOSL2, ZNF667, EGLN1, RPLP1, B4GALT2, ERC1, SUPT7L, WASF2, NFAT5, TRMT112, MCUR1, ZFP62, PATZ1, COX6B1,
CCDC80, KLHL23, SPEM1, ITSN1, PPIL4, MT-ND2, KLHDC10, SFN, KIF3A, FLCN, MSR1, SENP5, NME2, NCOR2, ZNF516, SLFN12L, DCPH1, ESYT1, ZCCHC3, SMG1, SHMT1, MMACHC, PCGF2, HGS, GALNT2,
ZNF562, CDKN2A, PTDSS2, ZNF117, NUCB1, CD3G, MT-CO2, LARP1, IMMP2L, MSMO1, RTL8C, GIGYF1, TBCCD1, MLH3, FXN, SH3GL1, ZC3H8, UBE4A, BNIP2, CDCP1, SURF6, LETMD1, ZNF451, CX3CR1, GLUL,
ARL4C, ARHGAP35, TIMM10B, TIMM8A, SH3RF1, NUDT8, HES1, MAPK8IP2, ACTN4, ESF1, SUSD1, STAT5A, ZBTB3, EXOC2, REEP4, DEFB105B, BLOC1S5, RPL15, GEN1, LENG8, BOP1, FZR1, DERPC, L2HGDH, ZNF484,
SP140L, SMS, FOXP4, TSPAN31, ZNF716, PEAK1, ITGA11, PTGES2, HIF1AN, IL20RB, ZNF394, VCP, CASP8, NONO, UBN2, RNF115, IPCEF1, LRP3, NARF, RPL18A, FKBP14, GPR157, NOP2, NPY4R, ABCG8,
SPPL2A, NCAPG2, MT-ND4, FOSL1, LUZP1, PYGO2, GNB2, HCAR1, ADD2, CAND1, CIITA, NME1-NME2, RNF122, ACSBG1, SF3B4, UBC, RACK1, SRF, POLG, HILPDA, PTMS, NAA15, PRRC2B, MPP2, PTCD2,
TMX2, HIRIP3, PYCR3, ALKBH5, TLCD2, CPM, HACD4, MAP2K2, NPTXR, NOB1, AKR7L, CHCHD4, SATB1, PYGO1, PARP2, ARL5A, SVOP, SRRD, EEF2K, TMEM233, C1GALT1C1, GCM1, TUBA1B, SHROOM2, IKBKE,
GTF3C6, ZNF286B, ZNF90, S100A2, ZFAND4, TRMU, CDC5L, PPP1R1A, KLHL26, IER5, SLC29A1, WNK4, ZBTB22, EEF1A1, OSBPL9, ING4, RDH13, GUF1, ARHGDIA, ADAMTS13, PLAGL2, MMS22L, POU2F2, CREBZF, TNFRSF13C,
NCBP3, ZNF703, DNLZ, SLC35B3, PPM1K, CHTOP, NECAB3, CPE, USH1G, TERF1, HINT1, PTP4A2, SETSIP
